Disease: Transaldolase deficiency
Species: Homo sapiens
Database: Orphanet rare diseases and associated genes
Description: Transaldolase deficiency is an inborn error of the pentose phosphate pathway that presents in the neonatal or antenatal period with hydrops fetalis, hepatosplenomegaly, hepatic dysfunction, thrombocytopenia, anemia, and renal and cardiac abnormalities.
Identifier: ORPHA:101028
Parent terms: is a Disorder of pentose phosphate metabolism

Associated genes (1):
- TALDO1 (transaldolase 1): disease-causing germline mutation(s), PMID:23315216
